# Kinome_332

Organism: Homo sapiens
Source: DSigDB
Evidence: kinase inhibitor profiling, Roche panel

Targets (7):
- MAP4K4 (mitogen-activated protein kinase kinase kinase kinase 4): Ki 12.5893 nM
- MINK1 (misshapen like kinase 1): Ki 12.5893 nM
- ROCK1 (Rho associated coiled-coil containing protein kinase 1): Ki 6.30957 nM
- PRKD3 (protein kinase D3): Ki 10.0 nM
- MELK (maternal embryonic leucine zipper kinase): Ki 5.01187 nM
- CDC7 (cell division cycle 7): Ki 1.25893 nM
- ROCK2 (Rho associated coiled-coil containing protein kinase 2): Ki 3.16228 nM
